Organism: Homo sapiens
Source: ChEA3 tissue library, ovary
Content: genes co-expressed with the factor in samples of this tissue

Co-expressed genes (300):
ZNF443, ZNF627, ZNF564, TIA1, SPAST, ZNF440, CTNNB1, ZNF322, ZNF254, ZNF441, ZNF844, ZNF626, ZNF681, KLHL24, PCMTD2, ZNF700, FZD3, ZNF136, ZNF33A, ZNF561, PLCG2, GLRX5, NRSN1, ALG10B, CTD-2666L21.1,
HBP1, RBBP4, H2BC4, AFTPH, ZBTB44, ZNF791, VN1R85P, PPM1A, ZNF140, KANSL1L, ZNF730, HNRNPLL, CTD-2192J16.17, MOB1A, ZNF14, ZNF763, NDUFB1, NDUFB7, XPO1, MAGT1, ZNF84, H1-3, MAGED2, CREB1, ZNF148,
OSBPL10, SLC30A6, SACK1A, ZNF649, HIPK3, MRPL42, NDUFS1, ZNF43, SP3, ZNF559, MAN1A2, PYURF, PTH2R, ZNF680, PPEF2, REST, CTD-2192J16.20, ZNF91, FAM8A1, TMEM106B, ERBB4, SINHCAF, PCMTD1, ATL2, SERP1,
H4C4, ZNF708, RIMBP3C, SLC35A5, ZNF93, IFT70B, TBL1XR1, ZNF124, RP11-255H23.2, CAND1, B3GNT2, YIPF4, C3orf38, ADD3, ZNF32, RPL18A, PPP1CB, DNASE2, ENPP4, MFN1, ZNF800, ZBTB41, ZNF737, SUB1, RASSF9,
FEM1B, ING4, MAT2B, H2AC7, ZNF354B, WDR48, PHIP, PTCD3, PCNP, EXOC4, PTBP2, PRKCI, PHB2, SUGT1, TRUB1, SF3B1, H1-2, COP1, PDIK1L, TMEM128, CPNE3, PPP4R2, SLPI, SRP9, STK38L,
APPL1, MYNN, RSBN1, CLK3P2, DPY19L4, RPS7, DIPK2A, ZNF518A, DCUN1D1, ZNF770, IRF2BP2, SYT11, ADNP, SLC30A9, ZNF98, RIMBP3, TMEM230, PAIP1, NCKAP1, ARPC5, H3-3A, ZNF558, TM9SF2, CDC42, ZNF266,
ZMYM2, ZNF426, ATP6AP2, CMTM6, ZNF625, MAP9, ECRG4, RO60, ESR1, CFAP36, SH3YL1, H2AC20, SIX4, FBXL3, LIN7C, ZNF543, DDX6, SLC5A3, PPP4R3B, ZNF451, NR1D2, CD46, TSC22D1, CGGBP1, ZNF253,
LAMP2, STON1, SAMD13, AHR, ATRAID, PIGC, H2BC5, DDOST, H2BC21, TMED10, IFT52, CREB3L4, PLLP, RLIM, TMEM260, VEZF1, THNSL1, SELENOP, WDR83OS, TRAM1L1, GABPA, DUXAP9, ZNF100, CD24, NUP133,
ZNF678, SPIN1, BNIP3P8, MBOAT1, KLHDC2, PREPL, RBBP9, AC005086.3, ZDHHC20, RHOQ, ATF7IP, ZNF420, SIKE1, NAB1, TMEM165, ZNF250, FGD4, NSL1, TTC5, ARL5B, LRRC75A, EPC1, TNFSF10, ZNF879, PTK7,
ZNF248, ZBTB10, BMPR1A, RPS11, EIF1AX, FOXN2, ZNF10, TSPAN6, CHMP1B2P, ZNF486, OSGEPL1, ZNF268, CEP68, BNIP3P34, RIF1, ZMYM4, DYRK2, BIRC6, ARHGAP5, ZNF121, COL9A1, LZIC, DNAJC10, ZNF292, H1-4,
RPS3A, ZNF525, PIAS2, TCP11L2, SYAP1, UBL5, SKIL, RICTOR, TMEM183A, UBXN10, H4C6, GET3, ZNF664, ZNF506, EPM2AIP1, PRKRA, MKLN1, RPL10A, ATP6V1A, FAABTP, LGR5, ZFX, PUM2, SUCO, KCTD12,
BMPR2, ZNF260, ZNF623, GAGE12C, GAGE12D, RPL15, TRMT1L, NDUFB5, ZNF644, CAPZA2, SESN3, SUMF1, ATXN7L3B, ARHGEF3, CCNT2, ASAH1, PEX13, GOLM2, TMED2, ELMOD2, RLF, SFT2D2, KRIT1, LPAR3, B3GALNT1

Transcription factor: ZNF709 (zinc finger protein 709)
